Organism: Mus musculus
Source: Enrichr library MGI Mammalian Phenotype 2017
Set type: genes associated with a phenotype

Genes (81):
Aars1, Abcg5, Acadl, Acadm, Ace2, Ackr3, Agtr1a, Agtr2, Ahr, Apex1, Atp2a2, Cacna1h, Cav1, Cav3, Chd2, Cnot3, Csrp3, Cyp11b1, Des, Dmd, Dsp, Dtna, Egr1, Entpd1, F10,
F7, Fbn1, Fhl2, Fxn, Gja1, Gys1, Hadhb, Hbegf, Hey2, Hmox1, Hopx, Inpp5f, Klf5, Kras, Ldb3, Lmna, Mapk8, Med30, Mir22, Mmp9, Mybpc3, Myh6, Myl2, Nckap1l, Ndufs6,
Nexn, Nol3, Nppb, Pdcd1, Pdgfrb, Pdlim3, Ppara, Ptgs2, Ptpn11, Raf1, Rassf1, Rbm20, Rere, Rrm2b, Ryr2, Scn5a, Serpine1, Sgcb, Sgcd, Sgcg, Sirt7, Slc6a4, Sod2, Sos1, Tcap,
Thbs4, Timp3, Vav2, Vav3, Vdr, Xirp1

Gene list: MP:0003141 cardiac fibrosis
